glycolipid translocation
Saccharomyces cerevisiae S288C, Gene Ontology annotations

The translocation, or flipping, of glycolipid molecules from one monolayer of a membrane bilayer to the opposite monolayer.

Identifier: GO:0034203
Parent terms: is a lipid translocation; is a glycolipid transport
Aspect: biological process
Evidence codes: IBA biological aspect of ancestor; IDA direct assay; IGI genetic interaction; IMP mutant phenotype

Genes annotated directly (1):
- RFT1 (glycolipid translocation protein): involved in, IGI with ALG11 PMID:11807558; IMP PMID:11807558; IDA PMID:38886340; IGI with HRD3 PMID:38886340; 1 more
